Disease: pheochromocytoma/paraganglioma syndrome 2
Species: Homo sapiens
Database: GenCC gene-disease validity submissions
Identifier: MONDO:0011121

Genes (1):
- SDHAF2 (succinate dehydrogenase complex assembly factor 2): moderate (autosomal dominant, Ambry Genetics); strong (autosomal dominant, Labcorp Genetics (formerly Invitae)) PMID:19628817 PMID:20071235; definitive (autosomal dominant, G2P) PMID:6286462 PMID:24523625
